PMC2630373__F1
Homo sapiens, Harmonizome dataset PFOCR Pathway Figure Associations 2024

Regulation of G1/S transition by growth factor (insulin and IGF-I) signaling in Beta-cells (Pathway Figure Optical Character Recognition, )

Study: PMC2630373
Link: https://pfocr.wikipathways.org/figures/PMC2630373__F1.html
Set type: pathway
Association: protein-pathway associations extracted from figures in published literature
Measurement: association by literature curation

Genes (14):
- E2F1 (E2F transcription factor 1)
- CCND2 (cyclin D2)
- CCND1 (cyclin D1)
- SMAD2 (SMAD family member 2)
- SMAD4 (SMAD family member 4)
- PDX1 (pancreatic and duodenal homeobox 1)
- IRS2 (insulin receptor substrate 2)
- AKT2 (AKT serine/threonine kinase 2)
- MYC (MYC proto-oncogene, bHLH transcription factor)
- FOXM1 (forkhead box M1)
- AKT1 (AKT serine/threonine kinase 1)
- MDM2 (MDM2 proto-oncogene)
- SMAD3 (SMAD family member 3)
- IRS1 (insulin receptor substrate 1)
